GO term: protein localization to cilium
Species: Danio rerio
Database: Gene Ontology annotations
Description: A process in which a protein is transported to, or maintained in, a location within a cilium.
Identifier: GO:0061512
Parent terms: is a protein localization to organelle
Child terms with annotated genes: protein localization to non-motile cilium (5); protein localization to motile cilium (1); protein localization to ciliary membrane (3); protein localization to ciliary inversin compartment (1); protein localization to ciliary transition zone (1)
Aspect: biological process
Evidence codes: IBA biological aspect of ancestor; IMP mutant phenotype; ISS sequence or structural similarity

Genes annotated directly (7):
- dnaaf11 (dynein axonemal assembly factor 11): acts upstream of or within, ISS
- ift122 (intraflagellar transport 122 homolog (Chlamydomonas)): involved in, ISS; IBA
- ift56 (intraflagellar transport 56): involved in, ISS
- lhfpl5a (LHFPL tetraspan subfamily member 5a): acts upstream of or within, IMP PMID:28219986
- myo7aa (myosin VIIAa): acts upstream of or within, IMP PMID:28219986
- rab11fip3 (RAB11 family interacting protein 3 (class II)): involved in, ISS
- snx10a (sorting nexin 10a): involved in, ISS

Genes annotated directly: involved in, IBA (8):
- arl6 (ARF like GTPase 6)
- bbs4 (Bardet-Biedl syndrome 4)
- fam149b1 (family with sequence similarity 149 member B1)
- ift20 (intraflagellar transport 20 homolog (Chlamydomonas))
- si:dkey-220f10.4 (si:dkey-220f10.4)
- ttc21a (tetratricopeptide repeat domain 21A)
- ttc21b (tetratricopeptide repeat domain 21B)
- tub (TUB bipartite transcription factor)

Further genes annotated to more specific terms (7):
bbip1, arl13a, arl13b, lca5, tulp3, invs, tmem107
